# MPT_ABNORMAL_TUMOR_MORPHOLOGY

Organism: Mus musculus
Source: MSigDB 2026.2.Mm, tumour phenotype ontology

any structural anomaly of a given tumor type compared to controls

Members (118):
Itgb3, Arhgap18, Fzr1, Hcst, Ptger2, Sell, Rhoj, Anxa1, Postn, H19, Prdx1, Layn, Rnf19b, Paqr3, Qpctl, Trim27, Rras, Tnfsf10, Skil, A4gnt, Hprt1, Cd226, Cxcl16, Fgl1, Bub1b,
Pdcd1lg2, Tsc1, Klf10, Mmp2, 5730403I07Rik, Adam15, Arhgef4, Lyg1, Il1b, Msi2, Lrg1, Apobec3, Mir122, Idh2, Mmp9, Stard13, Il22ra2, Cdkn2a, Prf1, Hpcal1, Gzmb, B3gnt6, Nf2, Acot12, Msh2,
Pgf, Lag3, Pdcd1, Icam1, Plcl1, Myct1, S1pr2, Kit, Cd160, B4galt3, Tgm2, Cd248, Adam9, Muc1, Sf1, Pld1, Nr4a1, H2ax, Ralgds, Map3k8, Il12rb2, Fos, Ace, Jcad, Ighg2c,
Id1, Ccm2l, Gpnmb, Mgat5, Ticam1, Cxcr2, Antxr1, Ccr2, Nrp1, Loxl2, Gzma, Ptp4a3, Cygb, Ptger1, Adamts12, Cd44, Il6ra, Cav2, Ifnar1, Gpr4, Ppargc1a, Kif15, Trp53, Tnk2, Stag1,
Lats1, Apc, Plg, Mki67, Ets2, Hdac11, Ifnb1, Cda, Fkbpl, Sparc, Gpr68, Cybb, Plk3, Klhl22, Dnajc27, Plau, Fbln5, Wdfy4

Exact source: MP:0003448
